KCNK12
Homo sapiens, miEAA, miRTarBase mature

microRNAs (24):
hsa-miR-1277-5p, hsa-miR-1322, hsa-miR-138-5p, hsa-miR-1470, hsa-miR-190a-3p, hsa-miR-223-5p, hsa-miR-2276-5p, hsa-miR-297, hsa-miR-3650, hsa-miR-4290, hsa-miR-4469, hsa-miR-4667-3p, hsa-miR-5011-5p, hsa-miR-511-3p, hsa-miR-5580-3p, hsa-miR-567, hsa-miR-574-5p, hsa-miR-586, hsa-miR-6076, hsa-miR-642a-5p, hsa-miR-6797-3p, hsa-miR-6867-5p, hsa-miR-6892-3p, hsa-miR-7978
